Organism: Homo sapiens
Source: Comparative Toxicogenomics Database

Marker or mechanism genes (42):
- KEAP1 (kelch like ECH associated protein 1): PMID 30026087
- CCL5 (C-C motif chemokine ligand 5): PMID 12126966
- ABCG2 (ATP binding cassette subfamily G member 2 (JR blood group)): PMID 15542527
- CDH5 (cadherin 5): PMID 18422935
- SLC4A2 (solute carrier family 4 member 2): PMID 18188457
- SLC51A (solute carrier family 51 member A): PMID 16423920
- DENND1B (DENN domain containing 1B): PMID 21399635
- STAT4 (signal transducer and activator of transcription 4): PMID 21399635
- MAPK14 (mitogen-activated protein kinase 14): PMID 30026087
- ABCC2 (ATP binding cassette subfamily C member 2): PMID 15542527
- SPIB (Spi-B transcription factor): PMID 20639880
- ENTPD2 (ectonucleoside triphosphate diphosphohydrolase 2): PMID 15651265
- IGFBP1 (insulin like growth factor binding protein 1): PMID 18422935
- UBD (ubiquitin like modifier D): PMID 18422935
- CLEC16A (C-type lectin domain containing 16A): PMID 21399635
- IL7R (interleukin 7 receptor): PMID 21399635
- TYK2 (tyrosine kinase 2): PMID 22961000
- ALB (albumin): PMID 30026087
- IL12A (interleukin 12A): PMID 20639880
- MMEL1 (membrane metalloendopeptidase like 1): PMID 20639879
- SLC51B (SLC51 subunit beta): PMID 16423920
- NOS2 (nitric oxide synthase 2): PMID 30026087
- TNFRSF1A (TNF receptor superfamily member 1A): PMID 21399635
- ABCB4 (ATP binding cassette subfamily B member 4): PMID 20040336, 30682444
- HIF1A (hypoxia inducible factor 1 subunit alpha): PMID 22271822
- ICAM3 (intercellular adhesion molecule 3): PMID 18422935
- CXCR5 (C-X-C motif chemokine receptor 5): PMID 21399635
- CD80 (CD80 molecule): PMID 21399635
- CYGB (cytoglobin): PMID 30026087
- IL12B (interleukin 12B): PMID 20639880
- LOX (lysyl oxidase): PMID 16023247
- CXCL9 (C-X-C motif chemokine ligand 9): PMID 18422935
- CD3D (CD3 delta subunit of T-cell receptor complex): PMID 18422935
- LOXL2 (lysyl oxidase like 2): PMID 16023247
- KRT7 (keratin 7): PMID 21681009
- RELA (RELA proto-oncogene, NF-kB subunit): PMID 30026087
- NOS3 (nitric oxide synthase 3): PMID 30026087
- NSA2 (NSA2 ribosome biogenesis factor): PMID 18422935
- NFKB1 (nuclear factor kappa B subunit 1): PMID 21399635
- TGFB1 (transforming growth factor beta 1): PMID 30026087
- CXCL10 (C-X-C motif chemokine ligand 10): PMID 18422935
- NFE2L2 (NFE2 like bZIP transcription factor 2): PMID 30026087

Disease: Liver Cirrhosis, Biliary
Identifier: MESH:D008105
